Relations of Homo sapiens PRICKLE2 in curated interaction databases, through Pathway Commons

PRICKLE2 interacts with APP (BioGRID) [PMID 21244100, 21832049]; FBXO7 (BioGRID) [PMID 27503909]; PARP2 (IntAct) [PMID 21812934]; RNF123 (BioGRID) [PMID 29676528]; RPL23 (BioGRID) [PMID 25763846]; RPS26 (BioGRID) [PMID 25763846]; SMURF2 (HPRD) [PMID 19379695]; SOX2 (BioGRID) [PMID 34732716]; TUBB (BioGRID) [PMID 25763846]; USP9X (BioGRID) [PMID 25763846].